GSTA4 (Homo sapiens): relations recorded in curated interaction databases

GSTA4 interacts with BAG3 (BioGRID) [PMID 23824909]; C2orf50 (IntAct/BioGRID) [PMID 25416956, 32296183]; GAS8 (IntAct/BioGRID) [PMID 32296183]; GSTA1 (IntAct/BioGRID) [PMID 26186194, 28514442, 33961781]; GSTA2 (IntAct/BioGRID) [PMID 25416956, 25910212, 26186194, 28514442, 31515488, 32296183 and 1 more]; GSTA5 (BioGRID) [PMID 33961781]; GSTO1 (BioGRID) [PMID 26344197]; HNF4A (BIND) [PMID 14988562]; LSM1 (IntAct/BioGRID) [PMID 32296183]; NTAQ1 (IntAct/BioGRID) [PMID 32296183]; ONECUT1 (BIND) [PMID 14988562]; STARD6 (BioGRID) [PMID 33961781]; TRIB2 (IntAct/BioGRID) [PMID 28514442, 33961781].